Organism: Homo sapiens
Source: ChEA3 tissue library, retina
Content: genes co-expressed with the factor in samples of this tissue

Co-expressed genes (300):
MAFB, TMEM100, RHOU, ADRA2A, CYP1B1, FABP5P7, ERICH5, SAT1, COL21A1, HCG22, GALNT3, SERPING1, F5, FOXE3, SOX1, UPK3BL1, DMRTA2, CPAMD8, ETNPPL, ALDH1A1, MMP10, TMEM273, CLCA2, PLA2G2A, ANGPTL7,
TACSTD2, APOD, CEACAM6, MYOC, AQP5, IFITM1, GJB2, KRT12, C1orf21, PLPP3, CLCA4, ADH7, TGFB3, HCAR2, SCEL, KRT5, KERA, IGHV1-58, CCL21, IGHV4-55, LYPD3, KRT24, CALML3, AQP7P5, CHN1,
UPK1B, CHI3L2, ST14, SELENOP, LGALS7, COL17A1, VIT, GJB6, FMO2, DSG1, CLDN8, S100A14, AEBP1, CCKAR, SYNPO2, IL1RN, CRYBB2, FAM3D, KRT13, CRYBA2, CRYBA1, GPHB5, CRYGS, PPP1R14C, ALOX15B,
PLVAP, SCUBE1, CRYBA4, CEACAM5, GJA8, CHI3L1, KRT3, BFSP1, CHL1, HCAR3, C1orf116, FABP5, ALDH3A1, RGS2, EIF4E3, HTR2A, MPZL2, CSTA, BFSP2, LAD1, OPTC, LYVE1, RBBP8NL, GPR15LG, EDN3,
EHF, MIP, SYT8, TMEM150C, TRAV28, CRYBB3, RARRES1, CRYBB1, CSRP2, CBLC, MYH11, MSMB, VGLL1, SLC34A2, PITX2, IL20RB, CAPNS2, MUC21, KLK5, ADH1C, APOBEC3A, CXCL17, CXCL14, CRYGD, RSPO4,
CFB, AGR2, GNA15, RGS5, MARCO, KIAA0040, TP63, PTK6, SIGLEC1, CALML5, GRP, EPS8L1, DSG3, ISLR, VCAM1, DKK2, TMEM114, ABLIM1, S100A9, IRAG1, HSD11B1, GNAL, AQP3, MMP3, IRF6,
GBP2, GJA3, DAPL1, OR4A16, KRT14, MFSD6L, PPP1R12B, CH507-152C13.3, PPP1R1B, AL031664.1, RRAGB, TMPRSS11D, CIRSR, TFF3, UNC93A, EGLN3, SAA1, AOC3, TNS4, OVOL1, SELP, CLDN17, LGSN, CRYGB, RAB28P3,
IL20RA, GOLM1, VAV3, CLDND1, KRT4, PRUNE2, CSGALNACT2, OTOP2, CHRM3, SCNN1A, LGALS7B, MED4, FGFBP2, FGFBP1, HGD, SLC13A4, SCARA5, AOC2, ATP1A2, GJB5, DIRAS3, ATP6V1C2, CEACAM4, CRYGA, MMP27,
FAM20A, TMPRSS4, DCN, PI3, TSPAN1, RP11-511B23.4, SPTSSA, HPGD, CD1D, ARLN, ZMYND11, CH17-212P11.5, BOC, DEFB104A, AKR1C1, LY6D, TCEAL4, FMOD, SERPINB3, DES, FAM107B, GLCE, ANP32BP2, IKZF2, CCL23,
CES1, DEFB1, CRTAC1, TNFSF10, CYP4F32P, LIM2, CRNN, TNXB, MUC1, CRISPLD2, C7, KRT16P4, EMILIN2, TRAV20, GPR87, TRIM29, HTATSF1, IVNS1ABP, IGFBP4, ZNF436, SPRR3, MPZ, DEFB4A, ADGRF4, DUOXA1,
CERS3, HEPH, MLANA, POU5F1P7, TMEM178A, BOLA3P2, SPRR2A, PRX, CRCT1, CDH6, SPRR1A, ST6GALNAC1, KRT6C, TGM1, SPRR1B, KRT17, KRT6A, PRRX1, ARRDC3, PERP, PODN, RNASEH2CP1, RP11-380D15.2, RP11-597M17.2, OR4A12P,
SPRR2E, P2RY14, EPHB3, TRBJ1-4, IGHV3OR16-8, DEFB4B, IGHV3-65, BTBD16, RP3-522D1.2, HMGN2P15, EDNRB, OR7C1, PROM2, MT1A, IL33, ESRP1, C4B, AC007742.3, ELOCP26, RP11-483E23.5, KRTDAP, KRT6B, MT1CP, CYP4X1, CTC-518B2.8

Transcription factor: TSC22D1 (TSC22 domain family member 1)
